# WP_T_CELL_RECEPTOR_SIGNALING_PATHWAY

Organism: Mus musculus
Source: MSigDB 2026.2.Mm, WikiPathways

T cell receptor signaling pathway

Members (132):
Nfam1 Abl1 Cdc42 Rasa1 Shc1 Cd8a Stat5a Arhgdib Txk Shb Tuba4a Lyn Def6 Dnm2 Ripk2 Wasf2 Vav1 Tubb5 Sos1 Vav3 Prkd2 Vasp Dbnl Ptprj Zap70
Sit1 Stk39 Cd3g Sla2 Git2 Cd2ap Map2k1 Rap1a Plcg1 Lck Ptprc Cd5 Nck1 Wipf1 Abi1 Prkcq Ptpn3 Itk Pxn Trat1 Grb2 Fos Stat1 Cd3d Dock2
Sh2d3c Was Homer3 Dtx1 Mapk3 Map4k1 Sh2d2a Bcl10 Vav2 Syk Cish Cd3e Rapgef1 Pak1 Lax1 Ptpn11 Cabin1 Muc1 Khdrbs1 Ptpn22 Hdac7 Sos2 Sla Ptpn12 Itpr1
Cd2 Rac2 Cd247 Nedd9 Lime1 Creb1 Crk Arhgef6 Arhgef7 Ptk2b Fyb1 Stat5b Cblb Ptprh Lat Map3k1 Skap2 Dlg1 Cbl Skap1 Ctnnb1 Braf Acp1 Crebbp Fyn
Unc119 Src Dusp3 Crkl Ptk2 Fcrl5 Evl Enah Rasgrp2 Card11 Sh3bp2 Grap2 Cebpb Pik3r2 Pstpip1 Mapk1 Grap Map2k2 Cd4 Pag1 Ppp3cb Sh2b3 Mapk7 Ncl Akt1
Jak3 Jun Ptpn6 Nfatc2 Gab2 Pik3r1 Lcp2

Exact source: WP480
